Organism: Homo sapiens
Source: Rat Genome Database disease ontology annotations
Evidence codes: IAGP association of genotype and phenotype

Genes annotated directly (1):
- ZNF335 (zinc finger protein 335): IAGP from ClinVar; IAGP from OMIM; IAGP from ClinVar PMID:18414213; 3 more

Disease: primary autosomal recessive microcephaly 10
A primary autosomal recessive microcephaly that has material basis in homozygous or compound heterozygous mutation in the ZNF335 gene on chromosome 20q13.
Identifier: DOID:0070294
Synonyms: MCPH10; MICROCEPHALIC PRIMORDIAL DWARFISM DUE TO ZNF335 DEFICIENCY; ZNF335-RELATED CONDITION
Parent terms: is a autosomal recessive primary microcephaly
